CBX3 HCT116 hg19
Homo sapiens, Enrichr library ENCODE TF ChIP-seq 2015

Set type: target genes near binding peaks of a transcription factor in ChIP experiments
Resource: http://genome.ucsc.edu/ENCODE/downloads.html

Genes (209):
ABCC2 ABLIM3 ACTL8 ADAT2 ADGRF2P ADNP AEBP2 AGBL5 ALG10B ANKRD22 APOBEC3B AQR ARHGAP39 ARMCX5 ARMCX5-GPRASP2 ASB5 ATAD2 ATR BORCS6 C17orf75 CALCRL CCDC126 CCDC59 CCDC6 CCDC71L
CCNC CDC16 CDIP1 CHAF1A CLDN16 CNTD1 COA3 COL4A5 COL4A6 COMMD2 COX16 CPA4 CRBN CYP2R1 DAPP1 DDX18 DHDDS DNAJC2 DPP9 DSTYK DTWD1 EBLN3P EFCAB7 EMC4 EPCIP-AS1
EXD1 FAM111A FAM221A FAM227B FAM24A FLACC1 FLJ39080 FLJ40852 FMNL3 FRA10AC1 FZD1 GARIN2 GFM1 GLIPR1L1 GORASP2 GSR H4C2 H4C4 HES6 HIBCH HLTF HMOX2 HNRNPA1L2 HTR5A HYCC2
ID1 IFT38 IFTAP INSR ITGB3BP KCNH7 KDM3A KDM3B KIF18A KLHL28 KRR1 KRTAP2-4 LACTB2 LAMP1 LEMD3 LIN54 LMCD1 LOC100128264 LOC100131234 LOC100133957 LOC100288428 LOC154092 LOC339894 LOC399715 LOC401320
LOC730755 LPIN1 LRIG1 LSMEM1 MAN2A1 MAP1LC3C MAPRE2 MCC MED23 MEST METTL15 METTL25 MFAP3L MIR2277 MIR3676 MIR4521 MIR561 MIR7-3 MIR7-3HG MIRLET7A2 MLLT1 MNAT1 MROH7 MROH7-TTC4 MRPL16
MRPS30 MSMO1 MT2A MYO1H NDUFAF1 NDUFB3 NEK3 NEMF NKAPP1 NMRAL1 NOC3L NOP10 NOS3 NPAS4 NSUN5 NUF2 PAXBP1 PBX3 PEX3 PIK3R3 PLIN3 POT1 PTPRS R3HCC1 RBM45
RFC1 RGS16 RGS5 RHBDD1 RHOV RNF216 RPA2 S100A9 SCAND3 SCG2 SCN5A SDR16C5 SEMA3A SEMA6A SFT2D2 SH3GL1 SH3RF2 SHTN1 SKAP2 SLC37A4 SLC44A1 SLC9A1 SNORA14A SOCS6 SRRM3
SSBP1 STX16 STX16-NPEPL1 STYK1 TACC2 TASOR TBC1D13 TBC1D19 TCFL5 TERC THEM4 THSD1P1 TLN2 TLR6 TOGARAM1 TPK1 TRIP4 TTI2 TTLL12 UBE2Q1 UFL1 UTP11 UXT VTA1 VTRNA1-2
WDR36 WDR74 XKR9 ZCCHC7 ZFR ZNF268 ZNF280D ZNF562 ZNF620
